renal inner medulla development
Rattus norvegicus, Gene Ontology annotations

The process whose specific outcome is the progression of the renal inner medulla over time, from its formation to the mature structure. The renal inner medulla is unique to mammalian kidneys and is the innermost region of the mammalian kidney.

Identifier: GO:0072053
Synonyms: inner renal medulla development
Parent terms: is a animal gross anatomical part developmental process; part of kidney development
Aspect: biological process
Evidence codes: ISO sequence orthology

Genes annotated directly (3):
- Wnt7b (Wnt family member 7B): acts upstream of or within, ISO
- Ctnnb1 (catenin beta 1): acts upstream of or within, ISO
- Clcnka (chloride voltage-gated channel Ka): acts upstream of or within, ISO
